Organism: Homo sapiens
Source: Harmonizome dataset GO Biological Process Annotations 2015
Set type: biological process

Genes (38):
ATP6AP1, ATP6V0A1, ATP6V0A2, ATP6V0A4, ATP6V0B, ATP6V0C, ATP6V0D1, ATP6V0D2, ATP6V0E1, ATP6V0E2, ATP6V1A, ATP6V1B1, ATP6V1B2, ATP6V1C1, ATP6V1C2, ATP6V1D, ATP6V1E1, ATP6V1E2, ATP6V1F, ATP6V1G1, ATP6V1G2, ATP6V1G3, ATP6V1H, CLTC, DNM2,
LMTK2, MCOLN1, RAB11B, REP15, SNX3, STEAP1, STEAP1B, STEAP2, STEAP3, STEAP4, TCIRG1, TF, TFRC

Set: ferric iron transport
The directed movement of ferric iron (Fe(III) or Fe3+) ions into, out of or within a cell, or between cells, by means of some agent such as a transporter or pore. (Gene Ontology, GO_0015682)
Link: http://amigo.geneontology.org/amigo/term/GO:0015682
